Organism: Homo sapiens
Source: Human Reference Atlas ASCT+B tables
Organ: allen brain
References: Siletti, Kimberly et al. 2022. "Transcriptomic diversity of cell types across the adult human brain." bioRxiv. https://doi.org/10.1101/2022.10.12.511898; https://doi.org/10.1101/2022.10.12.511898

Gene markers (3):
RP11-649A16.1 FREM2 STK32B

Cell type: Splat_428, allen brain
Located in: brain
